GO term: triose-phosphate isomerase activity
Species: Mus musculus
Database: Gene Ontology annotations
Description: Catalysis of the reaction: D-glyceraldehyde 3-phosphate = dihydroxyacetone phosphate.
Identifier: GO:0004807
Parent terms: is a intramolecular oxidoreductase activity, interconverting aldoses and ketoses
Aspect: molecular function
Evidence codes: IBA biological aspect of ancestor; IDA direct assay; IEA electronic annotation; IMP mutant phenotype; ISO sequence orthology

Genes annotated directly (1):
- Tpi1 (triosephosphate isomerase 1): enables, IDA (occurs in blood) PMID:15155459; IDA (occurs in heart) PMID:17023274; IDA PMID:176725; IDA PMID:19289113; 15 more
